GO term: TFIIIC-class transcription factor complex binding
Species: Mus musculus
Database: Gene Ontology annotations
Description: Binding to a general RNA polymerase III transcription factor belonging to the TFIIC complex, one of the factors involved in formation of the preinitiation complex (PIC) by RNA polymerase III.
Identifier: GO:0001156
Synonyms: TFIIIC-class transcription factor binding
Parent terms: is a RNA polymerase III general transcription initiation factor binding
Aspect: molecular function
Evidence codes: IEA electronic annotation; ISO sequence orthology

Genes annotated directly (1):
- Mtor (mechanistic target of rapamycin kinase): enables, IEA; ISO
